Organism: Homo sapiens
Source: TFLink, small-scale evidence

Targets (61):
- FASLG (Fas ligand): inferred by curator [TRRUST]; PMID 29087512, 14563113
- TRIM22 (tripartite motif containing 22): chromatin immunoprecipitation assay, inferred by curator [GTRD, ReMap, TRRUST]; PMID 29126285, 23670564, 21683060, 23729439, 27924024, 29087512
- TNFSF10 (TNF superfamily member 10): chromatin immunoprecipitation assay, inferred by curator [GTRD, ReMap, TRRUST]; PMID 29087512, 29126285, 27924024, 21858676
- FOXP3 (forkhead box P3): inferred by curator [IntAct_via_DoRothEA, TRRUST]; PMID 29087512, 18641303, 24234451
- NCF2 (neutrophil cytosolic factor 2): chromatin immunoprecipitation assay, inferred by curator [GTRD, TRRUST]; PMID 29087512, 10570299, 27924024
- EIF2AK2 (eukaryotic translation initiation factor 2 alpha kinase 2): chromatin immunoprecipitation assay, inferred by curator [GTRD, ReMap, TRRUST]; PMID 8622878, 29087512, 29126285, 27924024
- ERAP2 (endoplasmic reticulum aminopeptidase 2): chromatin immunoprecipitation assay, inferred by curator [GTRD, ReMap, TRRUST]; PMID 15691326, 29087512, 29126285, 27924024
- HLA-A (major histocompatibility complex, class I, A): chromatin immunoprecipitation assay, inferred by curator [GTRD, TRRUST]; PMID 29087512, 19428110, 27924024
- E2F1 (E2F transcription factor 1): chromatin immunoprecipitation assay, inferred by curator [GTRD, ReMap, TRRUST]; PMID 29126285, 29087512, 22200613, 27924024
- MYB (MYB proto-oncogene, transcription factor): inferred by curator [TRRUST]; PMID 10739671, 29087512
- PIGR (polymeric immunoglobulin receptor): inferred by curator [TRRUST]; PMID 29087512, 9973374
- CDK4 (cyclin dependent kinase 4): chromatin immunoprecipitation assay, inferred by curator [GTRD, TRRUST]; PMID 29087512, 22200613, 27924024
- IFNG (interferon gamma): inferred by curator [TRRUST]; PMID 13678429, 29087512
- TAPBP (TAP binding protein): chromatin immunoprecipitation assay, inferred by curator [GTRD, ReMap, TRRUST]; PMID 29087512, 29126285, 27924024, 18694960
- IFNA1 (interferon alpha 1): inferred by curator [TRRUST]; PMID 7606736, 29087512, 12077266
- PSMB9 (proteasome 20S subunit beta 9): chromatin immunoprecipitation assay, inferred by curator [GTRD, ReMap, TRRUST]; PMID 16703666, 29126285, 10764778, 10921891, 27924024, 9632673 and 2 more
- STAT1 (signal transducer and activator of transcription 1): chromatin immunoprecipitation assay, electrophoretic mobility shift assay, inferred by curator [GTRD, HTRI, ReMap]; PMID 8168491, 15659797, 8621447, 29126285, 8810328, 10528163 and 11 more
- CCNE1 (cyclin E1): chromatin immunoprecipitation assay, inferred by curator [ReMap, TRRUST]; PMID 29126285, 29087512, 22200613
- IFIT3 (interferon induced protein with tetratricopeptide repeats 3): chromatin immunoprecipitation assay, inferred by curator [GTRD, ReMap, TRRUST]; PMID 29126285, 29087512, 21056555, 27924024
- BLMH (bleomycin hydrolase): chromatin immunoprecipitation assay, electrophoretic mobility shift assay, inferred by curator [GTRD, HTRI, ReMap]; PMID 21190945, 29126285, 22900683, 27924024
- IL27 (interleukin 27): chromatin immunoprecipitation assay, inferred by curator [GTRD, TRRUST]; PMID 17684041, 20083668, 29087512, 27924024
- SLPI (secretory leukocyte peptidase inhibitor): chromatin immunoprecipitation assay, inferred by curator [GTRD, ReMap, TRRUST]; PMID 29087512, 29126285, 27924024, 10498899
- DST (dystonin): chromatin immunoprecipitation assay, inferred by curator [GTRD, ReMap, TRRUST]; PMID 15560761, 29087512, 29126285, 27924024
- IFNL1 (interferon lambda 1): chromatin immunoprecipitation assay, inferred by curator [GTRD, IntAct_via_DoRothEA, ReMap]; PMID 22058416, 29126285, 27924024, 24234451
- CYBB (cytochrome b-245 beta chain): chromatin immunoprecipitation assay, electrophoretic mobility shift assay, inferred by curator [GTRD, HTRI, ReMap, TRRUST]; PMID 29126285, 9593745, 27924024, 29087512, 22900683
- HLA-G (major histocompatibility complex, class I, G): electrophoretic mobility shift assay, inferred by curator [HTRI, TRRUST]; PMID 29087512, 22900683, 11087747
- OGN (osteoglycin): electrophoretic mobility shift assay, inferred by curator [HTRI, TRRUST]; PMID 12020827, 12835654, 29087512, 22900683
- IL12B (interleukin 12B): chromatin immunoprecipitation assay, inferred by curator [GTRD, KEGG_via_DoRothEA, TRRUST]; PMID 10657616, 29087512, 27924024, 27899662
- CASP7 (caspase 7): chromatin immunoprecipitation assay, inferred by curator [GTRD, ReMap, TRRUST]; PMID 29126285, 29087512, 10918594, 27924024
- IRF7 (interferon regulatory factor 7): chromatin immunoprecipitation assay, inferred by curator [FANTOM4_via_DoRothEA, GTRD, ReMap]; PMID 27924024, 29126285, 10924517, 20211142
- SEC14L3 (SEC14 like lipid binding 3): inferred by curator [TRRUST]; PMID 29087512, 18694960
- BCL2 (BCL2 apoptosis regulator): chromatin immunoprecipitation assay, inferred by curator [GTRD, TRRUST]; PMID 29087512, 10918594, 27924024
- TP53 (tumor protein p53): chromatin immunoprecipitation assay, inferred by curator [GTRD, ReMap, TFe_via_DoRothEA, TRRUST]; PMID 29126285, 22458515, 19003964, 27924024, 29087512
- CXCL10 (C-X-C motif chemokine ligand 10): chromatin immunoprecipitation assay, inferred by curator [GTRD, ReMap, TRRUST]; PMID 29087512, 29126285, 27924024, 19342664
- MMP9 (matrix metallopeptidase 9): inferred by curator [TRRUST]; PMID 12105194, 29087512
- CDKN1A (cyclin dependent kinase inhibitor 1A): chromatin immunoprecipitation assay, inferred by curator [GTRD, TRRUST]; PMID 15509808, 12420214, 27924024, 12531694, 29087512
- TAP1 (transporter 1, ATP binding cassette subfamily B member): chromatin immunoprecipitation assay, inferred by curator [GTRD, ReMap, TFe_via_DoRothEA, TRRUST]; PMID 29126285, 22458515, 27924024, 9632673, 29087512, 18694960
- POLH (DNA polymerase eta): chromatin immunoprecipitation assay, inferred by curator [GTRD, ReMap, TRRUST]; PMID 27924024, 29087512, 29126285, 22367195
- NR3C1 (nuclear receptor subfamily 3 group C member 1): chromatin immunoprecipitation assay, inferred by curator [FANTOM4_via_DoRothEA, GTRD, ReMap]; PMID 29126285, 27924024, 20211142, 11463861
- IFNA13 (interferon alpha 13): inferred by curator [TRRUST]; PMID 29087512, 12077266
- CDK2 (cyclin dependent kinase 2): chromatin immunoprecipitation assay, inferred by curator [GTRD, ReMap, TRRUST]; PMID 29126285, 29087512, 22200613, 27924024
- OPTN (optineurin): chromatin immunoprecipitation assay, inferred by curator [ORegAnno, ReMap]; PMID 23811275, 29126285, 26578589
- TAP2 (transporter 2, ATP binding cassette subfamily B member): chromatin immunoprecipitation assay, inferred by curator [GTRD, ReMap, TFe_via_DoRothEA, TRRUST]; PMID 29126285, 22458515, 27924024, 29087512, 18694960
- CIITA (class II major histocompatibility complex transactivator): chromatin immunoprecipitation assay, inferred by curator [FANTOM4_via_DoRothEA, GTRD, TRRUST]; PMID 10202014, 14530341, 15950283, 20211142, 10557076, 9916712 and 3 more
- PSMB10 (proteasome 20S subunit beta 10): chromatin immunoprecipitation assay, inferred by curator [GTRD, ReMap, TRRUST]; PMID 29087512, 29126285, 27924024, 18694960
- MYC (MYC proto-oncogene, bHLH transcription factor): chromatin immunoprecipitation assay, inferred by curator [FANTOM4_via_DoRothEA, GTRD, ReMap]; PMID 10739671, 29126285, 27924024, 20211142
- VCAM1 (vascular cell adhesion molecule 1): chromatin immunoprecipitation assay, inferred by curator [GTRD, TRRUST]; PMID 15265939, 29087512, 22182512, 27924024
- IFNA1;IFNA13: chromatin immunoprecipitation assay, inferred by curator [GTRD, TFe_via_DoRothEA, TRRUST]; PMID 22458515, 29087512, 27924024, 12077266
- CD40 (CD40 molecule): chromatin immunoprecipitation assay, inferred by curator [GTRD, ReMap, TRRUST]; PMID 29087512, 29126285, 27924024, 18694960
- RIGI (RNA sensor RIG-I): chromatin immunoprecipitation assay, inferred by curator [GTRD, ReMap, TRRUST]; PMID 27924024, 29087512, 29126285, 22391244
- CEACAM1 (CEA cell adhesion molecule 1): DNase I footprinting, chromatin immunoprecipitation assay, inferred by curator [GTRD, HTRI, TRRUST]; PMID 21050451, 22900683, 29087512, 27924024
- IL10 (interleukin 10): chromatin immunoprecipitation assay, inferred by curator [GTRD, ORegAnno, TRRUST]; PMID 29087512, 26578589, 27924024, 12817009
- IL12A (interleukin 12A): chromatin immunoprecipitation assay, inferred by curator [GTRD, KEGG_via_DoRothEA, ReMap, TFe_via_DoRothEA, TRRUST]; PMID 29126285, 22458515, 27899662, 27924024, 16622221, 29087512
- POLQ (DNA polymerase theta): chromatin immunoprecipitation assay, inferred by curator [GTRD, ReMap, TRRUST]; PMID 27924024, 29087512, 29126285, 22367195
- SOCS2 (suppressor of cytokine signaling 2): chromatin immunoprecipitation assay, inferred by curator [GTRD, TRRUST]; PMID 29087512, 22291912, 27924024
- IRF2 (interferon regulatory factor 2): chromatin immunoprecipitation assay, inferred by curator [FANTOM4_via_DoRothEA, GTRD, ReMap, TFe_via_DoRothEA, TRRUST]; PMID 9054665, 29126285, 22458515, 8106512, 20211142, 27924024 and 1 more
- IFNB1 (interferon beta 1): chromatin immunoprecipitation assay, inferred by curator [GTRD, ReMap, TFe_via_DoRothEA, TRRUST]; PMID 29126285, 22458515, 8021262, 17073600, 27924024, 18575764 and 2 more
- CCNB1 (cyclin B1): chromatin immunoprecipitation assay, inferred by curator [GTRD, ReMap, TRRUST]; PMID 29126285, 29087512, 22200613, 27924024
- CDK1 (cyclin dependent kinase 1): chromatin immunoprecipitation assay, inferred by curator [GTRD, ReMap, TRRUST]; PMID 29126285, 29087512, 22200613, 27924024
- SOCS1 (suppressor of cytokine signaling 1): chromatin immunoprecipitation assay, inferred by curator [GTRD, ReMap, TRRUST]; PMID 27924024, 29087512, 29126285, 20644166
- CCL5 (C-C motif chemokine ligand 5): chromatin immunoprecipitation assay, inferred by curator [GTRD, TFe_via_DoRothEA, TRRUST]; PMID 22458515, 10385645, 29087512, 27924024

Transcription factor: IRF1 (interferon regulatory factor 1)
